# attachment of mitotic spindle microtubules to kinetochore

Organism: Homo sapiens
Source: miEAA, miRPathDB GO Biological process mature

microRNAs (1):
- hsa-miR-101-3p
